Organism: Mus musculus
Source: Enrichr library MGI Mammalian Phenotype Level 4 2024
Set type: genes associated with a phenotype
Resource: http://www.informatics.jax.org/

Genes (28):
- Adora2a (adenosine A2a receptor)
- Agtr2 (angiotensin II receptor, type 2)
- Bdkrb1 (bradykinin receptor, beta 1)
- Cnr1 (cannabinoid receptor 1)
- Cp (ceruloplasmin)
- Dtnbp1 (dystrobrevin binding protein 1)
- Ednrb (endothelin receptor type B)
- Gria1 (glutamate receptor, ionotropic, AMPA1 (alpha 1))
- Htr3a (5-hydroxytryptamine (serotonin) receptor 3A)
- Kcnip3 (Kv channel interacting protein 3, calsenilin)
- Map4k5 (mitogen-activated protein kinase kinase kinase kinase 5)
- Mgll (monoglyceride lipase)
- Mir29a (microRNA 29a)
- Mir34a (microRNA 34a)
- Mmp16 (matrix metallopeptidase 16)
- Mmp9 (matrix metallopeptidase 9)
- Ngf (nerve growth factor)
- Npc1 (NPC intracellular cholesterol transporter 1)
- Osm (oncostatin M)
- Prokr1 (prokineticin receptor 1)
- Ptprz1 (protein tyrosine phosphatase receptor type Z, polypeptide 1)
- Scn10a (sodium channel, voltage-gated, type X, alpha)
- Scn9a (sodium channel, voltage-gated, type IX, alpha)
- Tac1 (tachykinin 1)
- Tecpr2 (tectonin beta-propeller repeat containing 2)
- Trim2 (tripartite motif-containing 2)
- Trpa1 (transient receptor potential cation channel, subfamily A, member 1)
- Trpv1 (transient receptor potential cation channel, subfamily V, member 1)

Gene set: Hypoalgesia MP:0003043
